GO term: sinoatrial valve morphogenesis
Species: Rattus norvegicus
Database: Gene Ontology annotations
Description: The process in which the structure of the sinoatrial valve is generated and organized.
Identifier: GO:0003185
Synonyms: SA valve morphogenesis
Parent terms: is a heart valve morphogenesis; part of sinoatrial valve development
Aspect: biological process
Evidence codes: ISO sequence orthology; ISS sequence or structural similarity

Genes annotated directly (1):
- Mef2c (myocyte enhancer factor 2C): involved in, ISS; ISO
